# Resolution of Abasic Sites (AP sites)

Organism: Rattus norvegicus
Source: Reactome, Enrichment Map gene sets
Note: members projected from human orthologs

Genes (38):
Parg, Ogg1, Pole2, Rfc5, Rpa1, Rfc1, Rfc3, Neil2, Pole3, Neil1, Rfc2, Parp1, Lig3, Pole, Fen1, Xrcc1, Parp2, Pnkp, Nthl1, Mpg, Adprs, Smug1, Lig1, Pold1, Pcna,
Rpa3, Rpa2, Ung, Apex1, Rfc4, Mbd4, Pold3, Mutyh, Pole4, Pold2, Tdg, Polb, Pold4

Identifier: R-RNO-73933.1
